regulation of cholesterol biosynthetic process
Canis lupus familiaris, Gene Ontology annotations

Any process that modulates the frequency, rate or extent of the chemical reactions and pathways resulting in the formation of cholesterol.

Identifier: GO:0045540
Synonyms: regulation of cholesterol anabolism; regulation of cholesterol biosynthesis; regulation of cholesterol formation; regulation of cholesterol synthesis
Parent terms: is a regulation of cholesterol metabolic process; is a regulation of sterol biosynthetic process; is a regulation of alcohol biosynthetic process
Regulates: regulates cholesterol biosynthetic process
Child terms with annotated genes: negative regulation of cholesterol biosynthetic process (4); positive regulation of cholesterol biosynthetic process (8)
Aspect: biological process
Evidence codes: IEA electronic annotation

Genes annotated directly: involved in, IEA (5):
AQP8, ERLIN1, ERLIN2, LPCAT3, SCAP

Further genes annotated to more specific terms (9):
ABCG4 MBTPS2 PAQR3 APOE FGF1 GNAI1 MAPK1 MARCHF6 PRKACA
